# Horner Syndrome, Congenital

Organism: Homo sapiens
Source: Rat Genome Database disease ontology annotations
Evidence codes: IAGP association of genotype and phenotype

Genes annotated directly (1):
- PTPN11 (protein tyrosine phosphatase non-receptor type 11): IAGP from ClinVar PMID:11992261

Identifier: DOID:9000414
Parent terms: is a Horner's syndrome
